# spermatogenic failure 102

Organism: Homo sapiens
Source: Rat Genome Database disease ontology annotations
Evidence codes: IAGP association of genotype and phenotype

A spermatogenic failure characterized by male infertility due to oligoasthenoteratozoospermia with sperm in reduced concentration that are immotile due to multiple morphologic abnormalities of the flagella, including absent, short, coiled, and irregular-caliber flagella that has material basis in homozygous mutation in the CFAP206 gene on chromosome 6q15.

Genes annotated directly (1):
- CFAP206 (cilia and flagella associated protein 206): IAGP from ClinVar; IAGP from OMIM

Identifier: DOID:0070731
Synonyms: SPGF102
Parent terms: is a autosomal recessive disease; is a spermatogenic failure
